Organism: Homo sapiens
Source: ChEA3 tissue library, heart
Content: genes co-expressed with the factor in samples of this tissue

Co-expressed genes (300):
ZNF426, ZNF451, SMAD2, ZNF788P, TMEM33, CDKAL1, ZNF551, PWWP2A, ESCO1, BMPR1A, MRPL42, VMA21, POMK, LIN7C, RNF168, GDAP2, PIK3R4, ZNF268, SENP5, ZNF850, ZNF460, GEMIN5, ZNF543, EXOSC6, ZNF557,
DENND4C, ZNF329, ARFGEF1, NBAS, CACUL1, ZNF805, SCAF8, EXOSC2, DFFA, SUDS3, ZKSCAN3, NOL9, ERCC6L2, MEIOC, ACTR8, SLC60A2, TBC1D24, CEP350, BIRC6, ZFP82, LRRC58, BAG4, INTS2, ZNF595, LINC02210,
UBR5, METTL2A, CSTF1, POLR2D, ANGEL2, OTULIN, SPRED1, MAP3K4, HINFP, FOCAD, DDX19A, MTPAP, COA7, ZBTB24, GPALPP1, ZNF527, PTPRG, DHX8, SETX, ZNF16, ZBTB25, ZNF780A, RBSN, GK5, ZPR1,
ICE2, PHLPP1, ZNF616, ZBTB8B, EIF4B, ZNF483, MLH3, GIGYF2, RLF, PIK3C3, ZNF623, THUMPD1, CENPC, IKZF2, MAPKAPK5, ZNF786, TBCCD1, CHD6, TCEANC2, MCPH1, VCPIP1, GCN1, ZNF500, TMEM64, AGO1,
ZNF470, GPD2, ZNF101, GTF3C1, POFUT3, ZCCHC4, ZNF250, FBXO21, AGO3, H1-2, HECTD1, ZNF548, MTMR4, UNC13B, FNIP1, KBTBD7, ZNF606, TMED8, ZBTB8A, TADA2A, MSL2, SCYL3, BDP1, USP8, ZNF430,
ELF2, MAN1A2, USP9X, TNKS, NUFIP2, RREB1, AHCTF1, MYO9A, ZNF644, ZNF721, ZSCAN25, GPATCH2L, DIAPH2, CLPB, TNRC6B, NCBP1, SOCS7, ZNF776, S1PR2, ZFYVE9, ZNF141, MAP3K2, NUP98, SPG11, ZNF669,
ZSCAN12, SMU1, ZMYM1, UBXN7, SRBD1, ZNF445, WDR43, MTOR, ZNF737, ZNF772, GPATCH2, TTC39B, WDR36, PLCG2, CDK13, MFHAS1, ALG9, ZSCAN29, TBC1D32, ARHGAP12, H2AC20, INVS, PUS7L, TLK2, STK3,
FLVCR1, UVSSA, MTMR9, ATAD2B, MTO1, ZNF880, MCM9, PHF20, ZNF518B, CTD-2192J16.20, BLTP3B, CRCP, NAA35, WDFY3, ATF7IP, FAN1, ZNF549, ZNF394, CEP192, CRX, FAM135A, NBEAL1, ATM, SMAD5, ZNF121,
ARMC8, MKLN1, MYO19, KRIT1, CHD8, LMBR1, CRKL, ZNF614, ZNF526, ZNF91, DNAJC16, SPATA6, TBC1D31, RAPGEF6, DYNC1H1, ZMYND8, CNOT10, ZNF829, RANBP2, ZNF562, ZNF3, GMPS, ZNF138, ZNF619, ZBED6,
TRAPPC8, SLC35A3, ZNF236, ZNF398, KANSL1, RETREG3, ZNF480, TTC28, ZNF431, WDR20, TFDP2, ICE1, NOA1, ABHD17B, HTT, TOPORS, SLC5A3, UIMC1, TMEM192, PDE12, NF2, RBBP5, DHTKD1, TAF4B, TRABD2A,
ZFX, SLC38A9, NUP58, SP4, MPHOSPH9, TTC21B, DYRK1A, REPS1, ZNF649, TBC1D5, HELB, RSBN1, KLHL9, RAP2A, LIN54, TPP2, KRABD5, CEP43, ZNF7, ZNF708, HAUS6, AMFR, GEMIN2, BAG5, USP6NL,
LRRC57, MTFMT, INPP4A, RAB33B, ZNF26, SLC30A6, SPATA7, RAD54L2, DYNC2H1, UTP20, TRAPPC2, CYB5R5, BTBD7, VIRMA, PGAM5, MAGI3, AGFG1, SMG1P3, MRPS30, SRFBP1, ARFGEF2, PPP4R3A, ZNF490, TTF2, BCAS4

Transcription factor: ZBTB3 (zinc finger and BTB domain containing 3)
